Organism: Homo sapiens
Source: ChEA3, ReMap ChIP-seq library
Content: genes near the strongest ChIP-seq peaks of the factor, merged over experiments

Putative targets (1446):
LINC01816, LAPTM5, MIR4420, DLGAP1-AS2, DLGAP1-AS1, ZNF627, ELOF1, PCBP1-AS1, DDIT4-AS1, TNFAIP3, DDIT4, RBCK1, MALAT1, BEST1, GADD45A, UBC, MIR5188, KCNH2, TBPL1, TRIB3, MIR4687, STIM1, MATN1, ID3, ADGRE5,
NOS3, DBP, RNU6-927P, TMEM273, GPR84, ZNF385A, FTH1, PLEKHA4, CNN1, RNU7-107P, RN7SL174P, CCDC26, ICAM4, LINC00880, RHOG, LINC01011, NQO2, ICAM5, MIR5093, PPP1R15A, YWHAG, NEK8, ACP5, FPR3, SNORD4B,
SNORD42A, SLC10A3, LINC02489, SNORD4A, KIAA0513, TLCD1, UBL4A, MATN1-AS1, SNORD42B, CREB3L1, RNU6-1243P, PBX2, CA11, RPL23A, IL10RA, PLP2, FLAD1, HBG1, LINC01841, RAB34, LINC01485, LENEP, MIR4258, CKS1B, LINC00534,
SHC1, RN7SL697P, MIR6791, RHPN1, MIR223, LAGE3, PRKAR2B, DNAJB2, RHPN1-AS1, GPR108, TRIP10, GPSM3, AGER, SERTAD1, PTP4A2, ICAM1, MIR152, NR2F2-AS1, NAIF1, SLC25A25, TUBA4A, C3, RNU6-560P, PRICKLE3, COPZ2,
HOXB2, HOXB-AS3, NR2F2, HSD17B14, TLCD3B, GNG8, RAB8B, SERPINB6, ZP3, RNU6-227P, HOXB-AS1, MIR639, DNAJB1, SIGLEC6, LINC02038, CCDC9, BGLT3, CIRBP-AS1, ZBTB7B, TECR, HOXB-AS2, MIR1469, GTPBP3, ANO8, NAPSA,
MAGIX, TGM2, FAM174C, NFE2, COPZ1, MIR6833, MZF1-AS1, UBE2M, LSM4, TXNDC2, ALDH16A1, RNF5, PIH1D1, LINC01132, AGPAT1, RPL18, STX2, KLF6, LINC01094, SPHK2, TBX1, PRX, MTHFD2, LINC00885, EPB41,
CHMP2A, ARL15, NRSN2-AS1, MZF1, FPR1, CXXC5-AS1, MIR3188, P4HA2, LTBP4, ADGRF3, MIR4530, RNF145, JUND, ALDOA, BACC1, KISS1R, PROCA1, PCBP1, PLEKHG2, NEMP1, DENND4A, BHLHE40-AS1, RNASEK-C17orf49, NAB2, RNASEK,
ALOX12-AS1, ZFP36, ST8SIA6, ARID3A, SMAD3, SLC22A4, FLT3LG, RTN4, ASIC4, NRSN2, KLF1, MIR6124, CXXC5, HRC, RNA5SP449, BHLHE40, DNASE2, GSTP1, H2AX, PTGIR, ACTB, E2F2, LINC02543, C2CD2L, RAB11FIP1,
MIR195, AGPAT4, CIRBP, MIR497, H2BC7, H2AC7, RREB1, GATA2, SLC17A7, ST6GALNAC1, GCDH, H3C4, GATA1, GPR137, H4C5, R3HDM4, MIR6721, VASP, GATA2-AS1, RTN2, PPFIA3, ECSIT, ADAMTS14, HOXB1, NFE2L1,
LINC00656, C19orf73, MIR497HG, SYT5, CD22, BBC3, MIR4750, AP4M1, PNKP, TBC1D17, H4C2, AKT1S1, MCM7, ATG9B, TRPM4, MLXIP, MIR6855, DNAAF3, PYGO2, CPLANE2, TMCC2, SERTAD3, MIR153-1, RN7SL862P, PRKCB,
PDIK1L, MIR612, MIDN, EPIST, BTG2-DT, HMBS, BTG2, MIR4470, ASPH, MBNL1, MIR4492, DPAGT1, ZMYND8, PRF1, SACK1E, TOP1MT, BCL6B, TENT5B, TMEM245, MIR6807, AMN1, SH3BGRL3, IGF2R, ELK1, ANKRD33,
H4C1, CLCN6, LINC02574, RN7SKP241, TANGO2, INPP1, FALEC, LINC01585, ZDHHC7, TNNI3, ARVCF, HDGF, FAM89A, SNHG16, CYGB, HIBCH, PDLIM7, SNORD1C, H3C2, RNU6-950P, BORCS6, MTHFR, RPL13A, DYNC2I1, MIR106B,
MIR93, H3C1, HEMGN, LINC01033, MIR25, PPM1N, SNORD1B, ITPKC, CSRNP1, UPK2, SNORD1A, GATAD2A, COQ8B, ESRRA, HOOK2, PITX1, GALNT5, EFNA2, FLOT2, NT5DC4, MIR4646, PTPRJ, BCL9L, LYRM9, FURIN,
ARHGEF19, CNPY4, TAF6, EEIG1, ATP5F1D, HBD, CATSPERZ, LY6G5C, H2AC4, DERL1, CORO1C, SNORD32A, ABHD16A, ZGLP1, MIR185, TBC1D31, PIEZO1, MAG, SCARB1, PITX1-AS1, EGFL8, DHRS13, ADAMTSL4, RN7SL744P, FHOD1,
DPM2, IRF2BP2, INAFM1, CASP8, SNORD33, ABCB8, GIPC1, ZSCAN31, RNU6-195P, SRRT, MBNL1-AS1, SYP-AS1, CCDC85B, SNORD34, CLDN9, MIR6875, SUPT4H1, HNRNPF, PSD2-AS1, NR4A2, ZKSCAN3, ADGRA2, DACT3-AS1, SNORD35A, TNFRSF12A,
SH2D6, KBTBD2, HSPG2, MIR4736, MIR23A, DNAJC7, F11R, TRIP6, H1-1, MIR27A, COPS6, LIN7B, ABHD8, DDA1, ROM1, CLDN6, SCYL1, MIR24-2, CFP, LINC01431, CAPG, BMP2K, BAD, RN7SKP249, MTA2,
RNF157, EML3, ESYT1, FIBP, PRCC, DACT3, RAC2, ZC3H10, FAM20B, LY6G6F, HDAC6, CBARP, RN7SL39P, RNU6-29P, TMEM107, ZNF175, RN7SL513P, GYPC, GPANK1, FOSL1, SNORA56, CSNK2B, MFSD12, H2BC8, IQCN,
VAMP2, RNU6-919P, ECM1, SLC3A2, LY6G5B, ERCC1, MRPL40, MIR21, H2AC8, SNHG1, ZEB2, SNORD118, LUZP6, MIR4257, KCNK4, RN7SL709P, PEX11G, RNU6-993P, CMBL, SNORD25, VAPA, KCNC3, SRXN1, H4C4, ACTR3,
SNORD26, PCK1, ETFB, MIR101-2, ITGB1-DT, UTP11, HMG20B, NXT1, GMPPA, SYP, SNORD27, LINC01344, VIM, RNF24, NEAT1, ZNF683, RPL41, MIR3190, MEIS3, HSPA1A, ZNF846, PER1, SNORD28, MIR142, VILL,
HSPA1L, CLDND2, SAXO5, TNNT1, RN7SL262P, DOK3, MIR6088, MIR4660, ZNF524, DAND5, TMEM100, GZF1, MIR148B, POU2F1, MIR4309, THOC6, MBLAC1, SPRED2, VIM-AS1, DYNLT4, FIZ1, USP6NL, SNORD30, NAV2-AS3, DDR1-DT,
LSM2, HCFC1R1, FOSB, YES1, GLI1, DDR1, AHDC1, MAZ, BTBD19, AFDN, GFY, ACVRL1, RNU6-454P, SNORD22, MYL6B, GIPC3, TSHZ1, LINC01993, DBN1, PRRT2, PTH2, PLK3, MRPL4, IFI6, LINC01353,
AFDN-DT, PTTG1IP, ZNF865, MIR3922, UFSP1, PDCD10, HSPA1B, CUL9, MIR10A, LY6G6E, NKG7, TNIK, MPIG6B, MOB1A, SERPINI1, HOXB4, STAR, PPP1R14B, LY6G6D, PRKCZ-AS1, IFITM3, GUCA1B, LYN, UXT-AS1, LY6G6C,
PTGR3, TP53BP2, TUT1, FHL3, INHBE, RPS11, SLC11A2, CCM2, ZEB2-AS1, RNU7-169P, NR2F6, RN7SL251P, PLAUR, RN7SL466P, UXT, MGAT3-AS1, PLCB3, PIP5KL1, SNRPA, FAM187B, PARD6B, DSTYK, KLF16, TSPOAP1, PTPN7,
MGAT1, HNRNPA1, SERP2, RNU6-487P, CBX5, PAGR1, EGOT, SNORD3J, SNHG15, NFIA-AS2, EML2, B9D2, C6orf47, NECAB2, MAFK, MIR3917, KAT2B, DDAH2, RNU6-348P, SSC4D, RN7SL836P, LINC02323, LINC02912, NFIC, DYRK1A,
MAP1LC3B2, RNY3P11, SH3BP5, LINC02570, TXNIP, UBALD2, RN7SL688P, GREP1, ZFYVE28, SYCE2, FTSJ1, NUMBL, C12orf76, KIAA0232, STMN1, USP3, SNORA28, TRIM28, RNU6-87P, ACTMAP, TMEM214, FAM3A, SNORD35B, MIR3128, PBXIP1,
CFAP99, MRPL24, RELN, SNORA9, SRF, NKIRAS2, PTPN1, MIR664B, SNORA36A, AURKB, TGFB1, MDS2, SHKBP1, ARHGEF19-AS1, DKC1, MIR5189, CPEB4, MIR4505, MIR29B2, TRMT112, PRDX5, FDX2, PPP4C, MIR5695, RNU6-450P,
ZNF3, SP6, RNU6-223P, TMEM263, RN7SL525P, ARRB1, LINC01977, MARK3, KDM6B, TNRC18, RNU7-55P, EML2-AS1, SLC9A5, LINC01629, DDX39A, MYL6, RN7SL237P, LINC00243, RCSD1, TMUB1, MIR145, QPRT, GNB2, RNA5SP478, ATF7IP2,
GADD45GIP1, KCTD14, MIR29C, VARS1, FKBP2, RAB3IL1, FBH1, PGPEP1, STXBP5, MFN2, C6orf47-AS1, STXBP5-AS1, RN7SKP186, SNHG32, MED29, ST6GALNAC6, ANKRD16, MLLT6, SDC4, PAF1, CYREN, MPP1, NANOS3, GRAP2, CTSW,
LINC00870, FASTK, RHOC, SPACA4, PTOV1-AS2, TRAF4, SDC3, AGAP3, MIR4734, PSTPIP2, FAM110D, FBXL18, TSLIG3C, XPO7, GASAL1, CBX4, H2BC15, NR1H2, H4C12, HINFP, SNORD48, EIF5, RNU5E-6P, MIR150, RN7SL332P,
PPT2-EGFL8, PAQR7, RN7SL128P, AGFG2, MIR4269, HES1, ARID1A, PCF11, NCOR2, H2AC15, DDX41, PIM2, RN7SL363P, POLR3GL, MIR4726, ANKRD34A, RAB3A, MBD6, MIR4732, ALOX12, RNU6-9, MIR144, PPT2, CHD2, RN7SL392P,
MGAT3, MIR451A, TULP2, LSM10, DDIT3, NDUFAF8, TEPSIN, SLC6A9, RNU6-949P, FGD6, MED16, GPR32, MKNK1-AS1, MIR330, ID2, ID2-AS1, AGBL5, PRRT1, NDUFV1-DT, TMEM91, KLF9, MFRP, MIR3175, CCDC187, BAIAP2-DT,
TSTD1, NDUFV1, VEZT, ESYT2, CYC1, TMSB4X, BAIAP2, TSPOAP1-AS1, KCNK1, KCNN4, ZNF579, C1orf116, SELPLG, SSTR3, RN7SL692P, GIPR, LBX2-AS1, RCN3, SPRED3, BCAT1, SMAP2, LINC01635, TRDMT1, LBX2, ERI1,
GGN, GPAA1, PFKFB2, STK40, H4C11, B4GALT5, RNU6-236P, C1orf167, MIR6847, H3C6, EDEM3, GAB3, REXO1, VAMP5, TPCN1, DRC10, MRTFA, MIR143, MVP, LINC00324, LINC00311, SLC25A25-AS1, BABAM1, NFIX, AUNIP,
RNU7-21P, MIEF1, LINC00881, CDC42BPG, CSF1, H2BC3, DRC7, ACHE, MIR616, CLTB, HOXC-AS1, MIR6752, CDC42, SLC38A5, NUCB1, EXOSC4, RNU4-27P, PITPNM1, LYPD3, LINC01270, RN7SL368P, SNORD52, AGBL5-AS1, THRSP, PDCD4-AS1,
PDCD4, ECE1, LINC01992, YWHAZ, MIR548AX, LINC00339, RN7SL416P, LRP1, LINC01498, LINC00847, B3GAT3, LAMTOR4, FES, MIR4427, CLIC1, RNU6-220P, HOXC8, HBB, TNFSF9, HSPB1, TMIGD1, HAMP, ST6GALNAC4, MIR4749, SLC1A5,
ODAD1, MIR638, DCTN2, CISD3, CNST, H4C8, H2BC14, FCRLB, FAF2, MYO1G, HEIH, PCGF1, MSH5, H2AC14, EMP3, TFB2M, USF1, FCGRT, MSH5-SAPCD1, IMMT, RNU7-85P, DNM2, SPN, RNU6-344P, MIR4658,
HOXC-AS2, RN7SL215P, STRN3, PSMD8, MIR326, SUN2, EFEMP2, LIX1L, DNAL4, ABHD17A, LINC00837, PTOV1-AS1, PTOV1, SMUG1, PORCN, PICALM, PEAR1, OCEL1, LINC01354, PSAP, NYNRIN, CDC14A, MIR4779, SYN1, AGBL5-IT1,
PA2G4, RALGDS, TRAPPC14, RAD23A, H3C10, AIP, CCDC194, H3C3, TRNP1, OTUD5, RN7SL356P, LINC03040, TLE2, GTF3C5, STK11, RNA5SP440, TAL1, PLXNA3, MIR6794, EYA3, CACNB1, LINC02026, SLC20A1, CDK2AP2, RNU1-109P,
SCAF4, IL40, H2AC13, CCDC71L, UNC45A, RN7SL734P, PLVAP, RNU6-970P, H2BC13, USP15, MIR6125, TMEM88, PKMYT1, TUBA4B, SLC2A1-DT, CCDC116, RNU6-152P, YDJC, MIR642A, ADCY7, PRCD, MIR3163, SLC2A1, KANSL1-AS1, BST2,
BISPR, MVB12A, PPP2R2D, ACTL6B, XPR1, HIPK4, EHF, SPOCK2, SNHG30, FGR, C1QTNF5, ATP1A1-AS1, CCNL2, KIF22, KRI1, IL1R1, VMP1, RNY4P36, TAFAZZIN, DUSP12, RPS16, RNU6-722P, BLOC1S4, ABCA7, MXI1,
OST4, MIR1303, PTRH2, DNASE1L1, VCL, ITGB3, MRPL35, MTPN, MIR6883, MAPK1, PRSS16, GABBR1, RNU6-1214P, SDF2L1, MACC1, TUBB1, BCR, SUPT5H, HOXC9, LINC00173, RPS14, MARS1, CST6, LINC02391, TLX2,
HROB, CD63, ISOC2, LINC00239, AP4S1, BCAT2, MEF2D, BBS12, EPHA2, LINC00963, MIR4692, HDDC3, MIIP, LINC01023, ISG20L2, CUL1, FAM222B, YIF1B, CNDP2, EMILIN1, VEGFB, TLE5, TBXA2R, STAT6, TSPAN13,
PRC1, SYNGAP1, SH2D3A, CUTA, PTPN18, MYLIP, KRT19, KRT15, RNU6-131P, SNORD7, LINC02320, ERAL1, RNU7-186P, KIF5A, CREG1, IER5, METTL25B, LINC02212, WDR74, RNU2-2, DNAJB5, LINC01778, EFNA3, RPS7, RN7SL685P,
MIR4640, MAF1, ENTHD1, IER5L, RPL19, LINC01942, ZNF703, SLC30A1, XXYLT1-AS2, SLC35A2, ZFPM1, PRKACA, CACTIN-AS1, LPAR5, TUBB, RNU6-1273P, GTPBP1, MNT, JOSD1, C5AR1, RN7SL126P, MPV17L2, DNAJB5-DT, BTN3A2, CYB5D1,
CDT1, ARL8A, RBP5, HIVEP1, IER3, CDKN2D, RNF181, FARSA-AS1, HSD17B8, TOR2A, KLF11, C19orf33, SCRT2, FRRS1, LINC00629, ABALON, BRSK1, SCN9A, IER3-AS1, E2F3-IT1, DNAJB8, VSIG10L, RMI2, AP2B1, ANO6,
RNA5SP450, POLD1, TMEM167B, FLOT1, ASIC3, SLC12A9-AS1, COL9A2, CLSTN3, TMC6, NDUFB7, ARHGAP45, C1QTNF6, CCDC142, PRPH, WRNIP1, PEX12, MIR6515, ZNF358, EDF1, MRFAP1L1, RN7SL36P, ACP4, TTC31, MDC1, PLEKHF2,
RN7SL371P, ABHD5, BEST4, GSR, AUP1, LINC01517, LINC01484, AGTRAP, RNU6-485P, MIR424, BAG6, RBM39, SLC16A13, SBNO2, SYS1, MIR219A1, RN7SL353P, CALR, COX6B1, MIR503HG, MYO18B, ABHD2, MAP1LC3B, BAHCC1, USP2,
IBA57, COLEC11, RNU6-817P, HTRA2, FXYD5, NDUFC1, USP2-AS1, ZNF184, MIR1238, KCNN3, PHF1, BLTP2, P2RX7, CD247, LINC02525, DIPK1A, MIR503, MRPL34, IBA57-DT, ZNF652, BYSL, RING1, MIR6510, APOM, OR2V2,
HSPBP1, HOXB5, MED20, CPED1, ANKRD11, HOXC4, FXYD1, SLC6A6, PC, DLL4, DOK2, KCNK6, EIF1AD, ANO10, FARSA, CPNE5, MIR6822, BANF1, RNU7-140P, VPS11, ZBTB45, FSCN1, ENO1-AS1, KHK, RXRB,
SPG7, IRF1, RASIP1, ENO1, SESN2, KHNYN, ZP1, SYS1-DBNDD2, TMC8, NAA15, ETV2, MPDU1, ODF1, RERE, GPR61, WDR81, SLC39A7, PDGFB, ELL2, SMIM29, CHPF2, LMOD1, LINC01565, MIR6084, WIPI1,
MIR101-1, HIRA, MXRA7, RCCD1, SP2, MIR196A2, GAL3ST4, MIR1207, DQX1, C19orf81, PINK1, CHRNB1, MIR22HG, BRICD5, GABARAPL2, RAPGEF6, ISYNA1, RNH1, LGI4, VAMP8, GGCX, DNAJC4, ACTN4, AP3D1, DOT1L,
CHD4, CAP1, MIR22, FXYD7, ZNF628, RN7SKP237, SNORA70, RNA5SP241, CNOT12, LNPEP, RNU6-194P, RNA5SP240, RRP8, ILK, CD52, SACK1C-AS1, CD68, RNY4P37, PCTP, HINT3, TAF13, SLC4A1, EIF6, MIR4657, GNAI3,
ANGPTL4, PTPRH, EFNA4, LUADT1, INSRR, NCAPG2, MIR6508, CDKN2C, ANKRD12, FXYD4, GDF2, FAF1, C1orf232, SLC4A2, MLLT11, RHOBTB3, WT1-AS, PPP3R1, ZNF784, GSE1, MIR6758, MIR589, RNU6-988P, WT1, ADGRB2,
RNY4P10, IER2, TOP1, STX10, PRDX2, MTFR1L, LINC02213, NDUFV2-AS1, SNORD88B, RNU6-1283P, RNASEH2A, MAN2A2, VPS50, BCL2L1, HIP1, C12orf57, ZFAND6, LINC01762, SNORD88A, RASGRP4, MIR3671, SH3BGR, PIM1, LCA5L, TSPAN15,
SNX12, TMPRSS9, NKTR, PGP, C22orf39, CERS6-AS1, NOSTRIN, ARHGAP9, GPSM1, HDAC5, RNU7-1, UBXN11, SNX9, CDK5, HOXC6, FRMD8, FGF11, SEC22C, HJV, CCDC88B, DGKZ, PRR7-AS1, JUNB, VMA22, C6orf89,
TRAF2, RDH13, IMP4, CKM, FKBPL, RNU6-323P, PRC1-AS1, SNORD88C, CTSB, GDF11, RNU7-38P, MIR6887, MYO1F, ANKRD33B-AS1, MBD4, POU3F1, EPS8L1, DOK1, LOXL3, RETN, SLC25A45, TAF10, PTPRJ-AS1, POLR2E, IFT122,
RNU7-23P, MIR661, SACK1C, SNORA67, MIR4740, MIR4494, CBLN3, APC, JMJD6, METTL23, PRR7, RN7SL636P, FCHO1, SOCS1, RNU6-752P, INHBC, SERPINB1, DRAXIN, RNF26, MAD2L2, UPK1A, C19orf48P, MIR6728, ZNF593, ST6GALNAC2,
GRB2, RN7SL473P, TERF2, TSPYL1, SETD5, NCOA1, ATG4D, MIR4698, SCRN2, WDR97, DMBX1, HPN-AS1, TFR2, SSBP4, ATF6B, PXT1, KCTD20, RN7SL470P, PPIL1, MIR3678, HOXB3

Transcription factor: PKNOX1 (PBX/knotted 1 homeobox 1)
